Regulon: DEL1 binding targets
Species: Arabidopsis thaliana
Database: Plant Cistrome DAP-seq (O'Malley et al. 2016)
Family: E2FDP
Product: DP-E2F-like 1
GEO sample: GSM1925279
Assay: DAP-seq on PCR-amplified, unmethylated leaf genomic DNA
Peaks: 810
Target rule: peak summit from 1,000 bp upstream to 200 bp downstream of the gene start

Genes with a peak near their start (151):
AT5G16680, AT4G19510, AT5G40320, AT2G01023, RNR1, AT4G17270, MCM2, AT1G44820, MIR405d, AT5G18700, AL4, AT5G40316, AT5G52495, AT2G31271, AT4G26055, FANCM, DOT4, AT3G02930, EMB2813, AT5G33806, SERK4, AT5G40460, AT3G32130, AT1G23300, AT2G20110,
AT5G27230, AT4G05136, AT5G04780, AT1G75160, ABCG7, CPK22, AT1G19480, AT1G11362, AT4G06536, AT5G27490, TIL1, AT2G23148, AT4G14120, AT1G15825, AT2G14910, MIR405b, AT4G26600, AT4G18740, ZIFL2, DCL2, AT5G64541, AT2G24617, AT1G58590, AT1G10652, AGD7,
MSI2, AT1G15830, AT5G10370, RAP2.1, AT1G01115, AT4G08351, AT4G12917, AT1G35617, AT3G52630, TAF5, HTA9, RECQI1, EMB2786, AT1G21960, SCA3, LACS4, AT1G03070, AT2G44580, AT4G02055, MCM6, AT1G42960, AT2G30550, AT1G56610, AT2G08986, ACR7,
ORC1A, ADT6, SWEET6, AGL90, GDU6, STP7, ETG1, PIPK10, AT5G43530, ORC3, ABCF4, MCM5, AT2G21850, AT5G38930, AT2G22720, AT3G23740, AT5G45580, MSH6, AT4G08230, PP2AA3, AT1G22420, KOM, AT3G43880, AT2G34800, SLD5,
OTP84, AT5G37940, LURE1.3, AT5G18710, AT5G52950, MUB5, COP9, AT5G18740, JKD, AT3G12290, LCR40, RPA2, AT3G09670, RPA70B, FTA, AT5G67090, AT5G24206, SARK, RBR1, AT1G75150, AT5G10340, AT4G02820, ICU2, AT1G29630, LHCB6,
AT2G25670, AT1G44050, AT2G15420, AT5G52960, RPA32B, MCM3, AHP2, RGP4, FAS1, AT1G74088, AT3G57440, GH9B6, AT2G16586, BGLU13, AT4G08790, MCM8, AT3G45570, AT4G08800, CDT1A, AT3G47580, AT4G23860, AT5G30490, CYP702A5, ORC2, AGL36,
AT3G29580
